# GOBP_REGULATION_OF_SPINDLE_ORGANIZATION

Organism: Mus musculus
Source: MSigDB 2026.2.Mm, GO biological process

regulation of spindle organization

Members (46):
Ankrd53, Bora, Ccsap, Cep97, Chmp1a, Chmp1b, Chmp2a, Chmp2b, Chmp3, Chmp4c, Chmp5, Chmp6, Chmp7, Cltc, Cpap, Dctn1, Drg1, Dync1h1, Eml3, Fsd1, Gnai1, Gpsm2, Hnrnpu, Hspa1a, Hspa1b,
Map9, Mapk15, Nat9, Numa1, Nup62, Parp3, Pkd1, Plk1, Psrc1, Rae1, Rcc1, Ripor2, Rnf4, Sass6, Senp6, Spag5, Stil, Tacc3, Tpr, Tpx2, Vps4b

Exact source: GO:0090224
